microRNA set: cation-transporting ATPase complex (GO:0090533)
Species: Homo sapiens
Database: miEAA, GO Annotations indirect mature

microRNAs (30):
- hsa-miR-106b-5p
- hsa-miR-122-5p
- hsa-miR-147a
- hsa-miR-15a-5p
- hsa-miR-15b-5p
- hsa-miR-16-5p
- hsa-miR-185-5p
- hsa-miR-195-5p
- hsa-miR-19a-3p
- hsa-miR-19b-3p
- hsa-miR-32-5p
- hsa-miR-331-3p
- hsa-miR-3911
- hsa-miR-4265
- hsa-miR-4271
- hsa-miR-4296
- hsa-miR-4322
- hsa-miR-4433b-3p
- hsa-miR-4533
- hsa-miR-4725-3p
- hsa-miR-4747-5p
- hsa-miR-5196-5p
- hsa-miR-574-5p
- hsa-miR-644a
- hsa-miR-6780b-5p
- hsa-miR-6783-5p
- hsa-miR-6867-5p
- hsa-miR-7845-5p
- hsa-miR-92a-3p
- hsa-miR-92b-3p
